interdigital region between forelimb digits 2 and 3
Mus musculus, Alliance of Genome Resources curated wild-type expression

Identifier: EMAPA:17448
Parent terms: is a forelimb interdigital region
Child terms with annotated genes: interdigital region between forelimb digits 2 and 3 mesenchyme (3)
Aspect: anatomical structure

Genes expressed here (15):
- Angpt2 (angiopoietin 2): (TS23, RNA in situ) PMID:21267068
- Dach1 (dachshund family transcription factor 1): (TS20, RNA in situ) PMID:9915577
- Dll1 (delta like canonical Notch ligand 1): (TS23, RNA in situ) PMID:21267068
- Fstl1 (follistatin-like 1): (TS21, RNA in situ) PMID:15733672
- Igf1 (insulin-like growth factor 1): (TS21, RNA in situ) PMID:9685224
- Igfbp4 (insulin-like growth factor binding protein 4): (TS20, RNA in situ) PMID:15733672
- Itih5 (inter-alpha-trypsin inhibitor, heavy chain 5): (TS23, RNA in situ) PMID:21267068
- Klhl5 (kelch-like 5): (TS23, RNA in situ) PMID:21267068
- Lpl (lipoprotein lipase): (TS23, RNA in situ) PMID:21267068
- Msx2 (msh homeobox 2): (TS21, RNA in situ) PMID:18729207; (TS20, RNA in situ) PMID:18729207
- Pam (peptidylglycine alpha-amidating monooxygenase): (TS23, RNA in situ) PMID:21267068
- Plpp3 (phospholipid phosphatase 3): (TS23, RNA in situ) PMID:21267068
- Trem2 (triggering receptor expressed on myeloid cells 2): (TS23, RNA in situ) PMID:21267068
- Tshz1 (teashirt zinc finger family member 1): (TS23, RNA in situ) PMID:21267068
- Unc13c (unc-13 homolog C): (TS23, RNA in situ) PMID:21267068

Further genes annotated to more specific terms (3):
Galnt9, Sall1, Sgk1
